Gene list: Ricin B lectin
Species: Homo sapiens
Database: Enrichr library Pfam InterPro Domains
Set type: genes whose proteins contain a domain or belong to a family
Resource: ftp://ftp.ebi.ac.uk/pub/databases/interpro/

Genes (23):
CRYBG2, CRYBG3, GALNT1, GALNT10, GALNT11, GALNT12, GALNT13, GALNT14, GALNT15, GALNT17, GALNT18, GALNT2, GALNT3, GALNT4, GALNT5, GALNT6, GALNT7, GALNT8, GALNT9, GALNTL6, IPR000772, MRC1, MRC2
